STK3 (Homo sapiens): relations recorded in MSigDB transcription factor motif sets

STK3 has its expression controlled by FOXF2; IL10; MAZ; MEIS1; MYOD1; NR3C1; TAL1; TCF3; TCF4; TGIF1; VSX1.